# oxidative stress resistance: increased (diamide)

Organism: Candida albicans SC5314
Source: Candida Genome Database phenotype annotations

Genes whose perturbation gives this phenotype (3):
- SOD1 (superoxide dismutase): null, homozygous diploid, classical genetics PMID:12898709; null, homozygous diploid, classical genetics PMID:19019164
- SOD2 (superoxide dismutase): null, homozygous diploid, classical genetics PMID:19019164; null, homozygous diploid, classical genetics PMID:12898709
- TTR1 (dithiol glutaredoxin): null, homozygous diploid, classical genetics PMID:18273798

Parent terms: is a oxidative stress resistance: increased
